Cancer
Homo sapiens, Enrichr library Jensen DISEASES

Set type: genes associated with a disease
Resource: http://diseases.jensenlab.org/

Genes (300):
ABL1, AFDN, AFF1, AFF4, AGAP2, AGR2, AKAP13, AKIP1, AKT1, AKT2, ALK, APC, ARAF, ARHGAP26, ARHGEF12, ARHGEF5, ASPSCR1, AURKA, AXIN1, AXL, BCAS3, BCAS4, BCL2, BCL3, BCL6,
BCL9, BCR, BMI1, BRAF, BRCA1, BRCA2, BRCC3, BRD7, BRI3BP, BRMS1, BTG1, BUB1B, CARS1, CBFB, CBL, CCAR2, CCDC6, CCN4, CCND1, CCNL1, CDC73, CDKN1B, CDKN2A, CDT1, CHD5,
CHEK2, CMC4, CREB3L2, CRK, CSF1R, CTCF, CYLD, DAB2, DAB2IP, DCC, DCUN1D1, DDIT3, DDX6, DEK, DNAJC27, DOCK4, ECT2, EGFR, ELAC2, ELF4, ELL, ENTPD5, EPHB2, EPS15, ERG,
ETS1, ETS2, ETV1, ETV6, EVI2A, EVI2B, EWSR1, FAM3C, FCGR2B, FER, FES, FGF3, FGF4, FGF5, FGF6, FGFR2, FGR, FLI1, FLT3, FOS, FOXO1, FOXO3, FOXO4, FRAT1, FRK,
FSTL3, FUS, FYN, FYRD1, GAS7, GFI1B, GLI1, GMPS, GNAS, HCK, HIC1, HIF3A, HLF, HMGA2, HOPX, HOXA9, HRAS, IL2, ING1, ING4, IRF1, JAK2, JAZF1, JUN, KAT6A,
KCTD11, KDSR, KIF20B, KIT, KMT2A, KRAS, LCK, LETMD1, LGR6, LHX4, LIMD1, LITAF, LMO1, LMO2, LYL1, LYN, MAF, MAFA, MAFB, MAP3K8, MAS1, MCC, MCF2, MCF2L, MDM2,
MDS2, MECOM, MERTK, MET, MLLT1, MLLT10, MLLT11, MLLT3, MLLT6, MOS, MRTFA, MTCP1, MXI1, MYB, MYC, MYCN, MYH11, NCOA1, NCOA4, NDRG2, NET1, NEURL1, NF2, NFKB2, NKX3-1,
NPM1, NR4A3, NRAS, NSD1, NSD2, NSD3, NTRK1, NUP214, OLIG2, PAF1, PALB2, PARK7, PATZ1, PAX3, PAX5, PAX7, PBRM1, PBX1, PCM1, PDCD4, PDGFB, PDGFD, PDGFRA, PDGFRB, PHB1,
PICALM, PIK3CA, PIM1, PIM2, PIM3, PLAG1, PML, PNN, POU2AF1, PRC1, PRCC, PRKCA, PRKCD, PRKCI, PTCH1, PTEN, PTTG1, PTTG2, RAB8A, RAF1, RARA, RARB, RASSF1, RASSF5, RBM15,
RBMX, REL, RET, RHOA, RNF213, ROS1, RRAS2, RUFY3, RUNX1, RUNX1T1, SACK1A, SACK1B, SACK1D, SALL4, SEC31A, SET, SH3GL1, SIRT4, SKI, SPECC1, SPI1, SRC, SS18, SSX1, SSX2B,
STIL, STYK1, SUZ12, TAF15, TAL1, TAL2, TBC1D3, TBC1D3F, TCF3, TCHP, TCL1A, TCTA, TET2, TFE3, TFG, TFPT, TLX1, TNFRSF17, TOP1, TP53, TP73, TPM3, TPR, TRIM24, TRIM27,
TRIM37, TSC2, TXNIP, UFL1, URI1, USP4, USP6, VAV1, VHL, WDR11, WNT1, WNT3, WT1, WWOX, WWTR1, XAF1, XBP1, YAP1, YES1, ZBTB16, ZBTB7C, ZFYVE19, ZMYND11, ZNF320, ZNF521
